# CDX2

Organism: Homo sapiens
Source: miEAA, TransmiR Transcription factors precursor

microRNAs (35):
- hsa-mir-1302-10
- hsa-mir-5093
- hsa-mir-3646
- hsa-mir-6863
- hsa-mir-4506
- hsa-mir-194-1
- hsa-mir-10a
- hsa-mir-1256
- hsa-mir-5087
- hsa-mir-4735
- hsa-mir-1302-9
- hsa-mir-6072
- hsa-mir-192
- hsa-mir-3648-2
- hsa-mir-1302-3
- hsa-mir-4763
- hsa-mir-215
- hsa-mir-4802
- hsa-mir-615
- hsa-let-7a-3
- hsa-mir-4756
- hsa-mir-6740
- hsa-mir-6866
- hsa-mir-1302-2
- hsa-mir-10396a
- hsa-mir-4295
- hsa-mir-3161
- hsa-mir-5187
- hsa-mir-1302-11
- hsa-mir-194-2
- hsa-mir-3619
- hsa-mir-8059
- hsa-let-7b
- hsa-mir-6510
- hsa-mir-4708
